GO term: inhibitory MHC class I receptor activity
Species: Homo sapiens
Database: Gene Ontology annotations
Description: Combining with a MHC class I protein complex to mediate signaling that inhibits activation of a lymphocyte.
Identifier: GO:0032396
Parent terms: is a MHC class I receptor activity
Child terms with annotated genes: HLA-A specific inhibitory MHC class I receptor activity (1); HLA-B specific inhibitory MHC class I receptor activity (2); HLA-C specific inhibitory MHC class I receptor activity (1)
Aspect: molecular function
Evidence codes: IBA biological aspect of ancestor; IDA direct assay; IMP mutant phenotype

Genes annotated directly (1):
- LILRB2 (leukocyte immunoglobulin like receptor B2): enables, IMP PMID:14971032; IMP PMID:20008523; IDA PMID:20702625; IBA

Genes annotated directly: enables, IBA (10):
LILRA1, LILRA3, LILRA5, LILRA4, LILRB4, LILRA2, LILRB3, LILRB5, LILRA6, LILRB1

Further genes annotated to more specific terms (2):
KIR2DS5, KIR3DL1
